Organism: Homo sapiens
Source: Harmonizome dataset DISEASES Text-mining Gene-Disease Association Evidence Scores 2025
Set type: disease
Association: gene-disease associations from automated text-mining of biomedical literature
Measurement: association by text-mining

Genes (169):
FTL CLPB IFNG PDP1 TLR2 AIM2 HSPD1 SCGB1D1 PDE6B CD4 CASP1 CD8A TLR4 TNF IL1B IL17A HSPE1 LAMP1 IL6 MYD88 NLRC4 IL10 IL18 PIGR GBP5
EEA1 R3HCC1L LY96 PPP1R14A IFNB1 MARK3 ALB IL4 CCL2 CCDC85B IL2 EPHB2 ERVW-1 CTSD CSF2 ITGAM PSME2 ERVFRD-1 ERV3-1 CRP TLR5 CXCL1 TLR1 IL12RB2 IFNAR1
GBP2 IRF3 TLR9 TLR6 KCMF1 CLEC7A CCL4 CCL5 TLR3 NOD1 IL22 NOD2 GRPEL1 FNTB ITGAX IL5 HABP2 STX8 GBP1 IL1A CXCL10 CXCR3 CD86 PXDNL PXDN
CD69 CAMP TLR7 CST9 CSF3 TBX21 SERPINA1 CCL3 PRF1 SDHA CD80 STAT1 RAB5A NLRP3 IL13 IRF1 CXCL8 IL17RA C3 PCNP IL1R1 IL23A ATG5 SYK EPYC
CGAS GNG8 LAMP2 UBASH3A IFNA1 GALE TBL1X TGFB1 LTF FCGR2B TIRAP TEKT5 IL17F GPT CD40 GBP4 CSF1 CAST BPI CASP3 PYCARD NUCLEOLIN PRTN3 CD19 CD1D
NLRP1 GP5 SELL CCR7 ADCY10 PTPRC ACTA1 TLR8 FCGR3A FCGR3B PIK3C3 MAVS GGTLC3 DUSP1 IFIH1 NOS2 CIDEB BTN3A3 CYBB CMPK2 CNTN3 IRF7 GZMB BTNL9 NLRP13
SLC11A1 CXCL9 ESX1 CHIA IL15 IGLL5 CDC27 INHA CD63 TTC1 BTN2A1 BTN3A1 FASLG NAIP IL3 FNTA RNF19B IFIT2 MAN2B1

Gene list: Tularemia
A primary bacterial infectious disease that has_material_basis_in Francisella tularensis, which is transmitted_by dog tick bite (Dermacentor variabilis), transmitted_by deer flies (Chrysops sp) or transmitted_by contact with infected animal tissues. (Human Disease Ontology, DOID_2123)
